microRNA set: axon extension involved in regeneration (GO:0048677)
Species: Mus musculus
Database: miEAA, GO Annotations indirect mature

microRNAs (13):
- mmu-miR-7008-3p
- mmu-miR-466l-3p
- mmu-miR-218-5p
- mmu-miR-7026-3p
- mmu-miR-669c-3p
- mmu-miR-6902-3p
- mmu-miR-410-3p
- mmu-miR-758-3p
- mmu-miR-467f
- mmu-miR-344d-3p
- mmu-miR-344e-3p
- mmu-miR-466q
- mmu-miR-466f-3p
